# peptidase activity (GO:0008233)

Organism: Homo sapiens
Source: miEAA, GO Annotations indirect mature

microRNAs (850):
hsa-let-7a-5p, hsa-let-7b-3p, hsa-let-7b-5p, hsa-let-7c-5p, hsa-let-7e-3p, hsa-let-7e-5p, hsa-let-7f-2-3p, hsa-let-7f-5p, hsa-let-7g-5p, hsa-let-7i-5p, hsa-miR-1-3p, hsa-miR-100-5p, hsa-miR-101-3p, hsa-miR-103a-2-5p, hsa-miR-103a-3p, hsa-miR-106a-3p, hsa-miR-106a-5p, hsa-miR-106b-5p, hsa-miR-107, hsa-miR-10a-5p, hsa-miR-10b-5p, hsa-miR-1179, hsa-miR-1182, hsa-miR-1184, hsa-miR-1185-1-3p,
hsa-miR-1185-2-3p, hsa-miR-1193, hsa-miR-1205, hsa-miR-1207-5p, hsa-miR-122-5p, hsa-miR-1224-3p, hsa-miR-1224-5p, hsa-miR-1226-3p, hsa-miR-1227-3p, hsa-miR-1227-5p, hsa-miR-1229-3p, hsa-miR-1233-5p, hsa-miR-1234-3p, hsa-miR-1237-3p, hsa-miR-1238-3p, hsa-miR-124-3p, hsa-miR-1247-3p, hsa-miR-1248, hsa-miR-1249-5p, hsa-miR-1250-3p, hsa-miR-1252-3p, hsa-miR-1255b-2-3p, hsa-miR-125a-3p, hsa-miR-125a-5p, hsa-miR-125b-5p,
hsa-miR-1262, hsa-miR-1265, hsa-miR-1266-5p, hsa-miR-1267, hsa-miR-127-5p, hsa-miR-1271-5p, hsa-miR-1272, hsa-miR-1273h-5p, hsa-miR-1277-5p, hsa-miR-128-1-5p, hsa-miR-128-2-5p, hsa-miR-128-3p, hsa-miR-1283, hsa-miR-1285-3p, hsa-miR-1287-5p, hsa-miR-1289, hsa-miR-129-5p, hsa-miR-1290, hsa-miR-1292-3p, hsa-miR-1294, hsa-miR-1297, hsa-miR-1299, hsa-miR-1301-3p, hsa-miR-1304-3p, hsa-miR-1305,
hsa-miR-1306-5p, hsa-miR-1307-3p, hsa-miR-130a-3p, hsa-miR-130a-5p, hsa-miR-130b-3p, hsa-miR-130b-5p, hsa-miR-132-3p, hsa-miR-1321, hsa-miR-1323, hsa-miR-133a-3p, hsa-miR-133a-5p, hsa-miR-133b, hsa-miR-1343-3p, hsa-miR-1343-5p, hsa-miR-135b-3p, hsa-miR-138-5p, hsa-miR-140-3p, hsa-miR-140-5p, hsa-miR-141-3p, hsa-miR-142-3p, hsa-miR-143-3p, hsa-miR-144-3p, hsa-miR-145-5p, hsa-miR-1468-3p, hsa-miR-146a-5p,
hsa-miR-146b-5p, hsa-miR-1470, hsa-miR-1471, hsa-miR-147a, hsa-miR-148a-3p, hsa-miR-148b-3p, hsa-miR-149-3p, hsa-miR-149-5p, hsa-miR-151a-5p, hsa-miR-151b, hsa-miR-152-3p, hsa-miR-155-3p, hsa-miR-155-5p, hsa-miR-15a-3p, hsa-miR-15a-5p, hsa-miR-15b-5p, hsa-miR-16-1-3p, hsa-miR-16-2-3p, hsa-miR-16-5p, hsa-miR-17-3p, hsa-miR-17-5p, hsa-miR-181a-5p, hsa-miR-181b-5p, hsa-miR-181c-5p, hsa-miR-181d-5p,
hsa-miR-182-5p, hsa-miR-1827, hsa-miR-183-5p, hsa-miR-184, hsa-miR-185-3p, hsa-miR-185-5p, hsa-miR-186-5p, hsa-miR-18a-3p, hsa-miR-18a-5p, hsa-miR-190a-3p, hsa-miR-1913, hsa-miR-1914-5p, hsa-miR-1915-3p, hsa-miR-1915-5p, hsa-miR-192-5p, hsa-miR-193b-3p, hsa-miR-193b-5p, hsa-miR-194-5p, hsa-miR-195-3p, hsa-miR-195-5p, hsa-miR-196a-5p, hsa-miR-197-3p, hsa-miR-1972, hsa-miR-1976, hsa-miR-19a-3p,
hsa-miR-19b-1-5p, hsa-miR-19b-3p, hsa-miR-200a-3p, hsa-miR-200b-3p, hsa-miR-200c-3p, hsa-miR-202-3p, hsa-miR-203a-3p, hsa-miR-203a-5p, hsa-miR-203b-3p, hsa-miR-203b-5p, hsa-miR-204-5p, hsa-miR-2053, hsa-miR-21-5p, hsa-miR-211-5p, hsa-miR-2110, hsa-miR-2116-3p, hsa-miR-2117, hsa-miR-215-3p, hsa-miR-215-5p, hsa-miR-216a-3p, hsa-miR-217-5p, hsa-miR-218-5p, hsa-miR-219a-1-3p, hsa-miR-219a-2-3p, hsa-miR-219b-3p,
hsa-miR-22-3p, hsa-miR-221-3p, hsa-miR-222-3p, hsa-miR-223-5p, hsa-miR-224-5p, hsa-miR-2392, hsa-miR-23a-3p, hsa-miR-23a-5p, hsa-miR-23b-3p, hsa-miR-23b-5p, hsa-miR-23c, hsa-miR-24-3p, hsa-miR-25-3p, hsa-miR-25-5p, hsa-miR-2682-3p, hsa-miR-2682-5p, hsa-miR-26a-1-3p, hsa-miR-26a-5p, hsa-miR-26b-5p, hsa-miR-27a-3p, hsa-miR-27b-3p, hsa-miR-2861, hsa-miR-296-3p, hsa-miR-296-5p, hsa-miR-297,
hsa-miR-298, hsa-miR-29a-3p, hsa-miR-29b-3p, hsa-miR-29c-3p, hsa-miR-301a-3p, hsa-miR-301b-3p, hsa-miR-302a-3p, hsa-miR-302a-5p, hsa-miR-302b-3p, hsa-miR-302c-3p, hsa-miR-302d-3p, hsa-miR-302e, hsa-miR-3064-5p, hsa-miR-3074-3p, hsa-miR-30a-5p, hsa-miR-30b-3p, hsa-miR-30b-5p, hsa-miR-30c-1-3p, hsa-miR-30c-2-3p, hsa-miR-30c-5p, hsa-miR-30d-5p, hsa-miR-30e-5p, hsa-miR-31-5p, hsa-miR-3116, hsa-miR-3122,
hsa-miR-3123, hsa-miR-3124-3p, hsa-miR-3125, hsa-miR-3134, hsa-miR-3135b, hsa-miR-3144-3p, hsa-miR-3147, hsa-miR-3148, hsa-miR-3149, hsa-miR-3150a-3p, hsa-miR-3150b-3p, hsa-miR-3153, hsa-miR-3155a, hsa-miR-3155b, hsa-miR-3158-5p, hsa-miR-3159, hsa-miR-3160-3p, hsa-miR-3166, hsa-miR-3170, hsa-miR-3173-3p, hsa-miR-3175, hsa-miR-3177-3p, hsa-miR-3179, hsa-miR-3180-5p, hsa-miR-3183,
hsa-miR-3184-3p, hsa-miR-3187-3p, hsa-miR-3187-5p, hsa-miR-3188, hsa-miR-3191-3p, hsa-miR-3191-5p, hsa-miR-3192-3p, hsa-miR-3198, hsa-miR-3202, hsa-miR-320a-3p, hsa-miR-320b, hsa-miR-320c, hsa-miR-320d, hsa-miR-324-3p, hsa-miR-324-5p, hsa-miR-326, hsa-miR-328-3p, hsa-miR-328-5p, hsa-miR-329-3p, hsa-miR-330-5p, hsa-miR-331-3p, hsa-miR-335-3p, hsa-miR-335-5p, hsa-miR-338-3p, hsa-miR-338-5p,
hsa-miR-339-5p, hsa-miR-33a-3p, hsa-miR-34a-5p, hsa-miR-34b-5p, hsa-miR-3605-3p, hsa-miR-361-3p, hsa-miR-361-5p, hsa-miR-3611, hsa-miR-3612, hsa-miR-3613-3p, hsa-miR-3616-3p, hsa-miR-3616-5p, hsa-miR-362-3p, hsa-miR-362-5p, hsa-miR-363-3p, hsa-miR-3646, hsa-miR-3650, hsa-miR-3652, hsa-miR-3664-3p, hsa-miR-3664-5p, hsa-miR-3666, hsa-miR-3672, hsa-miR-3674, hsa-miR-3675-5p, hsa-miR-3679-3p,
hsa-miR-3680-3p, hsa-miR-3681-3p, hsa-miR-3681-5p, hsa-miR-3682-5p, hsa-miR-3685, hsa-miR-3688-3p, hsa-miR-3689a-3p, hsa-miR-3689b-3p, hsa-miR-3689c, hsa-miR-3690, hsa-miR-3691-3p, hsa-miR-3692-5p, hsa-miR-3714, hsa-miR-371a-5p, hsa-miR-371b-5p, hsa-miR-372-3p, hsa-miR-372-5p, hsa-miR-373-3p, hsa-miR-373-5p, hsa-miR-374a-5p, hsa-miR-375-3p, hsa-miR-376a-3p, hsa-miR-376b-3p, hsa-miR-377-3p, hsa-miR-377-5p,
hsa-miR-378a-5p, hsa-miR-378g, hsa-miR-378j, hsa-miR-381-3p, hsa-miR-382-5p, hsa-miR-383-3p, hsa-miR-384, hsa-miR-3913-5p, hsa-miR-3915, hsa-miR-3916, hsa-miR-3925-5p, hsa-miR-3929, hsa-miR-3934-5p, hsa-miR-3940-5p, hsa-miR-3941, hsa-miR-3978, hsa-miR-409-3p, hsa-miR-410-3p, hsa-miR-411-5p, hsa-miR-421, hsa-miR-423-3p, hsa-miR-424-5p, hsa-miR-4253, hsa-miR-4260, hsa-miR-4262,
hsa-miR-4266, hsa-miR-4267, hsa-miR-4270, hsa-miR-4271, hsa-miR-4273, hsa-miR-4279, hsa-miR-4283, hsa-miR-4284, hsa-miR-4286, hsa-miR-4287, hsa-miR-429, hsa-miR-4291, hsa-miR-4292, hsa-miR-4294, hsa-miR-4295, hsa-miR-4297, hsa-miR-4306, hsa-miR-4309, hsa-miR-431-5p, hsa-miR-4310, hsa-miR-4313, hsa-miR-4327, hsa-miR-4328, hsa-miR-4418, hsa-miR-4424,
hsa-miR-4425, hsa-miR-4429, hsa-miR-4430, hsa-miR-4433b-3p, hsa-miR-4436b-3p, hsa-miR-4437, hsa-miR-4438, hsa-miR-4441, hsa-miR-4443, hsa-miR-4445-3p, hsa-miR-4446-5p, hsa-miR-4460, hsa-miR-4465, hsa-miR-4469, hsa-miR-4473, hsa-miR-4476, hsa-miR-4478, hsa-miR-4482-3p, hsa-miR-4485-5p, hsa-miR-4487, hsa-miR-4489, hsa-miR-4490, hsa-miR-4493, hsa-miR-449c-5p, hsa-miR-4505,
hsa-miR-4507, hsa-miR-450a-1-3p, hsa-miR-450a-2-3p, hsa-miR-4510, hsa-miR-4517, hsa-miR-4518, hsa-miR-451a, hsa-miR-451b, hsa-miR-4524a-3p, hsa-miR-4524b-3p, hsa-miR-4534, hsa-miR-4536-3p, hsa-miR-454-3p, hsa-miR-454-5p, hsa-miR-455-3p, hsa-miR-4632-5p, hsa-miR-4633-3p, hsa-miR-4633-5p, hsa-miR-4635, hsa-miR-4638-3p, hsa-miR-4638-5p, hsa-miR-4639-3p, hsa-miR-4640-5p, hsa-miR-4644, hsa-miR-4649-3p,
hsa-miR-4650-5p, hsa-miR-4662a-5p, hsa-miR-4666a-5p, hsa-miR-4666b, hsa-miR-4667-3p, hsa-miR-4671-3p, hsa-miR-4674, hsa-miR-4676-5p, hsa-miR-4680-5p, hsa-miR-4685-3p, hsa-miR-4688, hsa-miR-4689, hsa-miR-4693-3p, hsa-miR-4694-5p, hsa-miR-4695-3p, hsa-miR-4697-3p, hsa-miR-4701-3p, hsa-miR-4704-3p, hsa-miR-4708-3p, hsa-miR-4708-5p, hsa-miR-4710, hsa-miR-4711-3p, hsa-miR-4712-5p, hsa-miR-4715-3p, hsa-miR-4716-5p,
hsa-miR-4722-3p, hsa-miR-4722-5p, hsa-miR-4723-3p, hsa-miR-4725-3p, hsa-miR-4726-5p, hsa-miR-4728-5p, hsa-miR-4735-5p, hsa-miR-4738-5p, hsa-miR-4739, hsa-miR-4740-3p, hsa-miR-4742-5p, hsa-miR-4746-3p, hsa-miR-4747-5p, hsa-miR-4756-5p, hsa-miR-4762-3p, hsa-miR-4763-3p, hsa-miR-4764-5p, hsa-miR-4768-3p, hsa-miR-4770, hsa-miR-4772-3p, hsa-miR-4773, hsa-miR-4774-5p, hsa-miR-4775, hsa-miR-4777-3p, hsa-miR-4779,
hsa-miR-4781-3p, hsa-miR-4782-5p, hsa-miR-4784, hsa-miR-4789-3p, hsa-miR-4793-3p, hsa-miR-4793-5p, hsa-miR-4795-5p, hsa-miR-4802-5p, hsa-miR-484, hsa-miR-485-5p, hsa-miR-486-3p, hsa-miR-487a-5p, hsa-miR-487b-5p, hsa-miR-488-3p, hsa-miR-491-5p, hsa-miR-493-3p, hsa-miR-495-3p, hsa-miR-497-5p, hsa-miR-498-5p, hsa-miR-5000-5p, hsa-miR-5003-5p, hsa-miR-5008-3p, hsa-miR-500b-5p, hsa-miR-5011-3p, hsa-miR-5011-5p,
hsa-miR-502-5p, hsa-miR-503-5p, hsa-miR-504-3p, hsa-miR-5047, hsa-miR-505-3p, hsa-miR-505-5p, hsa-miR-506-3p, hsa-miR-508-5p, hsa-miR-509-3-5p, hsa-miR-509-5p, hsa-miR-5093, hsa-miR-511-3p, hsa-miR-512-3p, hsa-miR-513a-5p, hsa-miR-513c-5p, hsa-miR-514a-3p, hsa-miR-514b-3p, hsa-miR-514b-5p, hsa-miR-515-5p, hsa-miR-516b-5p, hsa-miR-517a-3p, hsa-miR-517b-3p, hsa-miR-517c-3p, hsa-miR-5189-5p, hsa-miR-518c-5p,
hsa-miR-5192, hsa-miR-5193, hsa-miR-5195-3p, hsa-miR-5196-3p, hsa-miR-5196-5p, hsa-miR-5197-5p, hsa-miR-519d-5p, hsa-miR-519e-5p, hsa-miR-520a-3p, hsa-miR-520a-5p, hsa-miR-520b-3p, hsa-miR-520c-3p, hsa-miR-520d-3p, hsa-miR-520e-3p, hsa-miR-520f-3p, hsa-miR-520g-3p, hsa-miR-520h, hsa-miR-524-5p, hsa-miR-525-5p, hsa-miR-526b-3p, hsa-miR-526b-5p, hsa-miR-532-3p, hsa-miR-532-5p, hsa-miR-539-5p, hsa-miR-542-3p,
hsa-miR-544a, hsa-miR-548a-3p, hsa-miR-548ac, hsa-miR-548ae-3p, hsa-miR-548ag, hsa-miR-548ah-3p, hsa-miR-548ai, hsa-miR-548aj-3p, hsa-miR-548aj-5p, hsa-miR-548al, hsa-miR-548am-3p, hsa-miR-548aq-3p, hsa-miR-548ar-3p, hsa-miR-548au-3p, hsa-miR-548av-3p, hsa-miR-548aw, hsa-miR-548az-3p, hsa-miR-548az-5p, hsa-miR-548ba, hsa-miR-548bb-3p, hsa-miR-548c-3p, hsa-miR-548d-3p, hsa-miR-548e-3p, hsa-miR-548f-3p, hsa-miR-548f-5p,
hsa-miR-548g-5p, hsa-miR-548h-3p, hsa-miR-548j-3p, hsa-miR-548n, hsa-miR-548o-3p, hsa-miR-548p, hsa-miR-548t-5p, hsa-miR-548x-3p, hsa-miR-548x-5p, hsa-miR-548z, hsa-miR-551b-5p, hsa-miR-5571-5p, hsa-miR-558, hsa-miR-5580-3p, hsa-miR-5580-5p, hsa-miR-5581-5p, hsa-miR-5582-3p, hsa-miR-562, hsa-miR-567, hsa-miR-5680, hsa-miR-5682, hsa-miR-5683, hsa-miR-5688, hsa-miR-5689, hsa-miR-5695,
hsa-miR-5697, hsa-miR-570-5p, hsa-miR-5706, hsa-miR-571, hsa-miR-573, hsa-miR-574-5p, hsa-miR-575, hsa-miR-5787, hsa-miR-582-5p, hsa-miR-587, hsa-miR-589-5p, hsa-miR-590-3p, hsa-miR-593-3p, hsa-miR-593-5p, hsa-miR-595, hsa-miR-603, hsa-miR-605-3p, hsa-miR-606, hsa-miR-6073, hsa-miR-6076, hsa-miR-6079, hsa-miR-6083, hsa-miR-6086, hsa-miR-6088, hsa-miR-6089,
hsa-miR-612, hsa-miR-6124, hsa-miR-6126, hsa-miR-6127, hsa-miR-6128, hsa-miR-6129, hsa-miR-6130, hsa-miR-6133, hsa-miR-615-3p, hsa-miR-616-5p, hsa-miR-625-3p, hsa-miR-627-3p, hsa-miR-633, hsa-miR-635, hsa-miR-636, hsa-miR-640, hsa-miR-642a-5p, hsa-miR-648, hsa-miR-649, hsa-miR-6499-3p, hsa-miR-650, hsa-miR-6500-5p, hsa-miR-6504-5p, hsa-miR-6507-3p, hsa-miR-6508-3p,
hsa-miR-651-3p, hsa-miR-651-5p, hsa-miR-6511b-5p, hsa-miR-6512-3p, hsa-miR-6513-3p, hsa-miR-6513-5p, hsa-miR-6514-5p, hsa-miR-6515-5p, hsa-miR-6516-5p, hsa-miR-652-3p, hsa-miR-653-5p, hsa-miR-655-5p, hsa-miR-660-3p, hsa-miR-661, hsa-miR-665, hsa-miR-668-3p, hsa-miR-670-3p, hsa-miR-6716-5p, hsa-miR-6718-5p, hsa-miR-6720-5p, hsa-miR-6721-5p, hsa-miR-6722-5p, hsa-miR-6727-3p, hsa-miR-6731-3p, hsa-miR-6731-5p,
hsa-miR-6733-5p, hsa-miR-6735-3p, hsa-miR-6735-5p, hsa-miR-6736-3p, hsa-miR-6736-5p, hsa-miR-6737-3p, hsa-miR-6739-5p, hsa-miR-6740-5p, hsa-miR-6741-3p, hsa-miR-6742-3p, hsa-miR-6743-5p, hsa-miR-6746-5p, hsa-miR-6747-3p, hsa-miR-6749-3p, hsa-miR-6752-3p, hsa-miR-6754-5p, hsa-miR-6756-5p, hsa-miR-6758-5p, hsa-miR-676-5p, hsa-miR-6760-5p, hsa-miR-6762-5p, hsa-miR-6763-5p, hsa-miR-6764-3p, hsa-miR-6764-5p, hsa-miR-6766-5p,
hsa-miR-6768-5p, hsa-miR-6769b-3p, hsa-miR-6771-5p, hsa-miR-6773-3p, hsa-miR-6774-5p, hsa-miR-6776-5p, hsa-miR-6778-3p, hsa-miR-6778-5p, hsa-miR-6779-5p, hsa-miR-6780a-5p, hsa-miR-6780b-5p, hsa-miR-6781-3p, hsa-miR-6783-3p, hsa-miR-6783-5p, hsa-miR-6785-5p, hsa-miR-6788-5p, hsa-miR-6790-3p, hsa-miR-6791-5p, hsa-miR-6794-3p, hsa-miR-6797-3p, hsa-miR-6797-5p, hsa-miR-6799-5p, hsa-miR-6800-3p, hsa-miR-6805-5p, hsa-miR-6806-5p,
hsa-miR-6807-3p, hsa-miR-6807-5p, hsa-miR-6808-5p, hsa-miR-6809-5p, hsa-miR-6810-5p, hsa-miR-6811-5p, hsa-miR-6814-5p, hsa-miR-6815-3p, hsa-miR-6817-3p, hsa-miR-6818-5p, hsa-miR-6819-3p, hsa-miR-6821-3p, hsa-miR-6822-3p, hsa-miR-6824-3p, hsa-miR-6827-5p, hsa-miR-6832-3p, hsa-miR-6832-5p, hsa-miR-6838-5p, hsa-miR-6839-3p, hsa-miR-6839-5p, hsa-miR-6841-3p, hsa-miR-6842-3p, hsa-miR-6843-3p, hsa-miR-6845-3p, hsa-miR-6845-5p,
hsa-miR-6848-3p, hsa-miR-6849-3p, hsa-miR-6849-5p, hsa-miR-6852-5p, hsa-miR-6855-5p, hsa-miR-6856-5p, hsa-miR-6857-5p, hsa-miR-6858-3p, hsa-miR-6858-5p, hsa-miR-6859-5p, hsa-miR-6860, hsa-miR-6862-5p, hsa-miR-6864-3p, hsa-miR-6864-5p, hsa-miR-6867-3p, hsa-miR-6867-5p, hsa-miR-6868-3p, hsa-miR-6871-3p, hsa-miR-6872-3p, hsa-miR-6873-3p, hsa-miR-6873-5p, hsa-miR-6874-5p, hsa-miR-6876-5p, hsa-miR-6877-3p, hsa-miR-6878-5p,
hsa-miR-6879-5p, hsa-miR-6882-3p, hsa-miR-6882-5p, hsa-miR-6883-5p, hsa-miR-6884-5p, hsa-miR-6885-5p, hsa-miR-6887-3p, hsa-miR-6888-5p, hsa-miR-6890-3p, hsa-miR-6890-5p, hsa-miR-6891-5p, hsa-miR-6893-5p, hsa-miR-7-1-3p, hsa-miR-7-5p, hsa-miR-7106-5p, hsa-miR-7107-5p, hsa-miR-7108-3p, hsa-miR-7110-3p, hsa-miR-7113-3p, hsa-miR-7150, hsa-miR-7153-5p, hsa-miR-7156-3p, hsa-miR-7156-5p, hsa-miR-7157-3p, hsa-miR-7157-5p,
hsa-miR-7158-3p, hsa-miR-7159-3p, hsa-miR-7159-5p, hsa-miR-7160-5p, hsa-miR-744-3p, hsa-miR-744-5p, hsa-miR-760, hsa-miR-764, hsa-miR-766-3p, hsa-miR-767-5p, hsa-miR-770-5p, hsa-miR-7703, hsa-miR-7843-3p, hsa-miR-7843-5p, hsa-miR-7854-3p, hsa-miR-7855-5p, hsa-miR-7974, hsa-miR-7977, hsa-miR-8055, hsa-miR-8057, hsa-miR-8076, hsa-miR-8081, hsa-miR-8082, hsa-miR-8085, hsa-miR-8485,
hsa-miR-875-3p, hsa-miR-875-5p, hsa-miR-877-3p, hsa-miR-877-5p, hsa-miR-885-5p, hsa-miR-887-5p, hsa-miR-888-5p, hsa-miR-891b, hsa-miR-892b, hsa-miR-9-3p, hsa-miR-9-5p, hsa-miR-92a-3p, hsa-miR-92b-3p, hsa-miR-92b-5p, hsa-miR-93-3p, hsa-miR-93-5p, hsa-miR-939-3p, hsa-miR-939-5p, hsa-miR-940, hsa-miR-942-3p, hsa-miR-944, hsa-miR-95-5p, hsa-miR-9500, hsa-miR-96-5p, hsa-miR-98-5p
